# NEK8 (NIMA related kinase 8)

Organism: Homo sapiens
Source: KEA3, PhosD.All library
Content: substrates predicted by PhosD

Predicted substrates (66):
ABL1, ACVR1, ACVR1B, AKT1, ANK3, ARHGEF6, ARHGEF7, BACH1, CAMK2G, CDK11A, CDK2, CDK4, CDK8, CDK9, CHUK, CSNK1D, CSNK1G2, DAB2, DOCK9, DYRK1A, ELAVL1, EPB41, EPB41L5, FYN, GIT2,
GSK3B, HIPK2, IRF7, IRS1, KLHL9, LCK, LEMD3, MAP3K7, MAPK1, MAPK14, MAPK8, MAPK9, MCM3AP, NEK8, NFIC, NOTCH1, NOTCH4, PABPC1, PIK3CA, PPP1R12C, PSPC1, RANBP3, RIOK2, SMAD1, SMAD2,
SMAD3, SMAD4, SMAD5, SNRNP70, SPTBN1, SRC, SRPK1, TGFBR1, TGFBR2, TRIB3, U2AF2, VAV2, VPS39, WEE1, ZBTB16, ZBTB3
